visceral hump
Homo sapiens, Harmonizome dataset TISSUES Text-mining Tissue Protein Expression Evidence Scores

Mollusks have three distinct divisions of their body. The head contains the sensory equipment (eyes, antennae, etc) and the primitive brain. The visceral hump, which is the main body, contains most of the organs, including a complete digestive and excretory tract as well as the reproductive organs. The visceral hump also includes the two external flaps of tissue, which are known as the mantle. (BRENDA Tissue and Enzyme Source Ontology, BTO_0001448)

Set type: tissue
Association: protein-tissue associations from automated text-mining of biomedical literature
Measurement: association by text-mining

Genes (117):
- NPS (neuropeptide S)
- DRGX (dorsal root ganglia homeobox)
- MED6 (mediator complex subunit 6)
- SPC25 (SPC25 component of NDC80 kinetochore complex)
- CPD (carboxypeptidase D)
- PCSK1 (proprotein convertase subtilisin/kexin type 1)
- KCNK12 (potassium two pore domain channel subfamily K member 12)
- PPA2 (inorganic pyrophosphatase 2)
- KCNK13 (potassium two pore domain channel subfamily K member 13)
- A1BG (alpha-1-B glycoprotein)
- SLC22A10 (solute carrier family 22 member 10 (gene/pseudogene))
- LGALS4 (galectin 4)
- RPL4 (ribosomal protein L4)
- CPE (carboxypeptidase E)
- NDUFA9 (NADH:ubiquinone oxidoreductase subunit A9)
- POR (cytochrome p450 oxidoreductase)
- MGAM (maltase-glucoamylase)
- ACHE (acetylcholinesterase (Yt blood group))
- RLBP1 (retinaldehyde binding protein 1)
- ERH (ERH mRNA splicing and mitosis factor)
- RPA3 (replication protein A3)
- CNR1 (cannabinoid receptor 1)
- LYPLA1 (lysophospholipase 1)
- LHX3 (LIM homeobox 3)
- SCN10A (sodium voltage-gated channel alpha subunit 10)
- CALM3 (calmodulin 3)
- CALM2 (calmodulin 2)
- CALM1 (calmodulin 1)
- PDE1C (phosphodiesterase 1C)
- ITGA2 (integrin subunit alpha 2)
- CDK20 (cyclin dependent kinase 20)
- EIF6 (eukaryotic translation initiation factor 6)
- RPE65 (retinoid isomerohydrolase RPE65)
- ATRN (attractin)
- CHAT (choline O-acetyltransferase)
- FURIN (furin, paired basic amino acid cleaving enzyme)
- DDC (dopa decarboxylase)
- PPA1 (inorganic pyrophosphatase 1)
- NDUFB11 (NADH:ubiquinone oxidoreductase subunit B11)
- DPEP1 (dipeptidase 1)
- GUCY2C (guanylate cyclase 2C)
- NPR1 (natriuretic peptide receptor 1)
- SLC18A3 (solute carrier family 18 member A3)
- TIMELESS (timeless circadian regulator)
- KRT86 (keratin 86)
- ABCB6 (ATP binding cassette subfamily B member 6 (LAN blood group))
- LPAR2 (lysophosphatidic acid receptor 2)
- PON1 (paraoxonase 1)
- MARCHF7 (membrane associated ring-CH-type finger 7)
- BGN (biglycan)
- PPY (pancreatic polypeptide)
- GNRH1 (gonadotropin releasing hormone 1)
- CRYGD (crystallin gamma D)
- PDX1 (pancreatic and duodenal homeobox 1)
- CPEB1 (cytoplasmic polyadenylation element binding protein 1)
- PPP6C (protein phosphatase 6 catalytic subunit)
- PPP5C (protein phosphatase 5 catalytic subunit)
- ANPEP (alanyl aminopeptidase, membrane)
- PPP3CC (protein phosphatase 3 catalytic subunit gamma)
- PPP2CB (protein phosphatase 2 catalytic subunit beta)
- PPEF1 (protein phosphatase with EF-hand domain 1)
- PAPSS1 (3'-phosphoadenosine 5'-phosphosulfate synthase 1)
- GALP (galanin like peptide)
- KCNN3 (potassium calcium-activated channel subfamily N member 3)
- PPP1CB (protein phosphatase 1 catalytic subunit beta)
- ASMT (acetylserotonin O-methyltransferase)
- PPP3CB (protein phosphatase 3 catalytic subunit beta)
- MN1 (MN1 proto-oncogene, transcriptional regulator)
- PAM (peptidylglycine alpha-amidating monooxygenase)
- AP1M2 (adaptor related protein complex 1 subunit mu 2)
- KCNJ12 (potassium inwardly rectifying channel subfamily J member 12)
- PPP1CC (protein phosphatase 1 catalytic subunit gamma)
- TH (tyrosine hydroxylase)
- AP2M1 (adaptor related protein complex 2 subunit mu 1)
- PPP3CA (protein phosphatase 3 catalytic subunit alpha)
- INS (insulin)
- KCNC1 (potassium voltage-gated channel subfamily C member 1)
- INSR (insulin receptor)
- PDSS1 (decaprenyl diphosphate synthase subunit 1)
- HCN4 (hyperpolarization activated cyclic nucleotide gated potassium channel 4)
- PPP4C (protein phosphatase 4 catalytic subunit)
- PPP1CA (protein phosphatase 1 catalytic subunit alpha)
- HCN1 (hyperpolarization activated cyclic nucleotide gated potassium channel 1)
- BCHE (butyrylcholinesterase)
- PPP2CA (protein phosphatase 2 catalytic subunit alpha)
- CPA6 (carboxypeptidase A6)
- TMEM11 (transmembrane protein 11)
- SARS1 (seryl-tRNA synthetase 1)
- FBXO17 (F-box protein 17)
- RHO (rhodopsin)
- JAG2 (jagged canonical Notch ligand 2)
- CHRNA4 (cholinergic receptor nicotinic alpha 4 subunit)
- SCN2A (sodium voltage-gated channel alpha subunit 2)
- HEXA (hexosaminidase subunit alpha)
- AANAT (aralkylamine N-acetyltransferase)
- CPB1 (carboxypeptidase B1)
- SMO (smoothened, frizzled class receptor)
- NSF (N-ethylmaleimide sensitive factor, vesicle fusing ATPase)
- PAX7 (paired box 7)
- TSKU (tsukushi, small leucine rich proteoglycan)
- DNAH8 (dynein axonemal heavy chain 8)
- CSN3 (casein kappa)
- TGFBR2 (transforming growth factor beta receptor 2)
- PNOC (prepronociceptin)
- ISL1 (ISL LIM homeobox 1)
- SERPINA4 (serpin family A member 4)
- KCNMA1 (potassium calcium-activated channel subfamily M alpha 1)
- MNX1 (motor neuron and pancreas homeobox 1)
- SYN1 (synapsin I)
- TAC1 (tachykinin precursor 1)
- CNTF (ciliary neurotrophic factor)
- DNM2 (dynamin 2)
- PTPN3 (protein tyrosine phosphatase non-receptor type 3)
- SRC (SRC proto-oncogene, non-receptor tyrosine kinase)
- PTPRD (protein tyrosine phosphatase receptor type D)
- PTPN12 (protein tyrosine phosphatase non-receptor type 12)
- TNS1 (tensin 1)
